ATOH8 (atonal bHLH transcription factor 8)
Homo sapiens, ChEA3 tissue library, endocrine glands

Content: genes co-expressed with the factor in samples of this tissue

Co-expressed genes (300):
LPCAT2, ARHGAP6, TPO, TSHR, SASH1, SLC20A2, ELMO1, TG, SLC1A1, RFTN1, CYBRD1, GALNT18, SNTA1, SMAD6, FOXE1, SBF1, SNED1, NEBL, SCUBE3, CTD-2182N23.1, CELSR2, ID1, PRDM16, PRKX, SORT1,
BMP7, SETD3, WDR72, ARHGAP31, EVA1C, PRDM11, RAP1GAP, DIO2, BCL2, ISM1, CPQ, PARM1, ID4, RRBP1, TMT1A, PDE1A, APBB2, SH3BGRL2, NPNT, GSN, OXCT2, SLC44A1, KLF13, GALNT17, ALDH1A1,
FMOD, SCNN1A, ZMIZ1, GPX3, KDM1B, CTAGE4, CREB3L2, MBTPS1, TRIM2, GFRA2, TRMT9B, CCDC85A, FZD1, RIOX2, FCGBP, IPCEF1, AKAP13, HIRA, RAPH1, NT5C2, PLXNB1, OLFML2A, PLS3, CLIC3, JUP,
PRR15L, USP54, KDM4B, STXBP5L, ASAH1, ST6GALNAC2, PLEKHH1, BMP8B, SYNDIG1, CD24, SDC2, PTPN4, DTNB, CDON, MYO5C, CEP70, TIMP3, GNA14, WWOX, PTPRM, AHCYL2, C16orf89, ADD3, CCNI, SNX1,
HHEX, GLUL, NR3C2, PFKFB2, ENPP5, AIF1L, SACK1F, LIPG, MAGI1, PARP8, ZBTB7C, NFIA, PGF, KIT, ACE2, ARHGEF5, IYD, CLDN3, SEMA3D, PKHD1L1, PRKCQ, ZMAT4, COL23A1, PTPN21, CD81,
IFT140, DRC11, LTBP2, SYTL3, SPTLC3, ESRP2, MYH14, PPFIBP2, SYNE2, SCNN1G, STX12, SMAD9, TMEM125, TRIB1, HINT2P1, HLF, LRIG1, OXCT2P1, KLRG2, PAX8, SOX5, HECTD4, GLG1, OVOL2, SLC4A4,
ST3GAL1, SLC6A13, OCA2, SLC25A42, EPHA3, GAL3ST3, RORC, SFTPD, GGT1, CNDP2, ABHD12, LRP1B, SPARCL1, TMEM50B, TACC2, MATN2, CYP4Z2P, PDIA3, HHAT, VSIG2, HSD17B4, PRAG1, CSGALNACT1, CUX1, GRID1,
SORD, WDR86, MBD2, VPS13D, FBXL5, PARD6G, GLIS3, BMP8A, SLC38A10, RALGAPA2, AFF1, PATZ1, OR2A13P, ITGA9, SLC26A4, LRP8, ARID1B, DLG3, BMPR1A, KDR, ESAM, JADE1, GRHL2, MTCH1, CRELD2,
POLI, ABLIM1, SLC5A3, ATP4B, PTPRA, FAAH, MFSD6L, GLCCI1, NDFIP1, MMP15, ARHGEF17, ACADL, DOCK5, C2CD5, RBMS2, CTNND1, CDH5, EPB41L4B, NPHP4, CDH16, ZBED2, BNIP3P18, UBTF, BCR, LRP2,
AKT2, PDE8B, AMELX, HIPK3, SLC26A7, RP11-403I13.10, AC117947.1, HOPX, ITPR3, COL4A3, SCNN1B, PLXNA2, RCBTB2, ARAP2, TXNDC11, SLA, RIMS4, TSKU, FHDC1, LRRC75B, SETBP1, KLHL14, PWWP3B, RP11-529A4.4, TNFRSF11B,
ZSCAN18, CMTM4, USP20, SLC5A8, TSHZ3, AMY1C, KLHL22, TNRC18, RNF144B, ATP13A4, P2RY2, CPE, OGDHL, DNAH7, ADGRG1, APMAP, PRUNE1, GJD3, CLN5, BBOX1, FMNL3, BCAM, MBIP, PAK1, RYR2,
TFCP2L1, FOLR1, SORBS2, ZNF804B, FGFR2, HYOU1, CLCNKB, MPP7, FAM167A, PATJ, NTRK2, USP40, PODXL, MYO9A, CMAHP, TNS1, SIK3, SLC25A29, SNX4, ZDHHC1, SEMA4A, CIRBP, DEAF1, HEG1, BMF
